negative regulation of cell proliferation involved in heart valve morphogenesis (GO:0003252)
Homo sapiens, miEAA, GO Annotations indirect mature

microRNAs (92):
hsa-miR-24-3p, hsa-miR-6761-3p, hsa-miR-363-3p, hsa-miR-627-3p, hsa-miR-34b-3p, hsa-miR-93-5p, hsa-miR-410-3p, hsa-miR-128-3p, hsa-miR-19a-3p, hsa-miR-4693-5p, hsa-miR-181d-5p, hsa-miR-3615, hsa-miR-935, hsa-miR-5088-3p, hsa-miR-27a-3p, hsa-miR-9-5p, hsa-miR-1277-3p, hsa-miR-181b-5p, hsa-miR-103a-2-5p, hsa-miR-623, hsa-miR-20a-5p, hsa-miR-101-3p, hsa-miR-6890-3p, hsa-miR-4793-5p, hsa-miR-135a-5p,
hsa-miR-6736-3p, hsa-miR-490-5p, hsa-miR-1304-3p, hsa-miR-153-3p, hsa-miR-92b-3p, hsa-miR-30c-5p, hsa-miR-30b-5p, hsa-miR-23b-3p, hsa-miR-5695, hsa-miR-550b-3p, hsa-miR-144-3p, hsa-miR-6800-3p, hsa-miR-296-5p, hsa-miR-100-3p, hsa-miR-4676-3p, hsa-miR-204-5p, hsa-miR-6787-3p, hsa-miR-4755-5p, hsa-miR-302b-5p, hsa-miR-20b-5p, hsa-miR-452-5p, hsa-miR-135b-5p, hsa-miR-26b-5p, hsa-miR-302d-5p, hsa-miR-211-5p,
hsa-miR-515-5p, hsa-miR-10b-5p, hsa-miR-449a, hsa-miR-34a-5p, hsa-miR-34c-5p, hsa-miR-93-3p, hsa-miR-519d-3p, hsa-miR-30a-3p, hsa-miR-326, hsa-miR-92a-3p, hsa-miR-129-5p, hsa-miR-215-5p, hsa-miR-892c-3p, hsa-miR-5006-3p, hsa-miR-181a-5p, hsa-miR-30e-5p, hsa-miR-19b-3p, hsa-miR-192-5p, hsa-miR-106b-5p, hsa-miR-519d-5p, hsa-miR-335-3p, hsa-miR-7-5p, hsa-miR-17-5p, hsa-miR-32-5p, hsa-miR-200c-3p,
hsa-miR-21-5p, hsa-miR-139-5p, hsa-miR-200b-3p, hsa-miR-125b-1-3p, hsa-miR-4772-3p, hsa-miR-181c-5p, hsa-miR-4716-5p, hsa-miR-548c-3p, hsa-miR-146a-5p, hsa-miR-27b-3p, hsa-miR-302c-3p, hsa-miR-30d-5p, hsa-miR-5196-3p, hsa-miR-519e-5p, hsa-miR-100-5p, hsa-miR-130a-3p, hsa-miR-30a-5p
